ZNF541 (zinc finger protein 541)
Homo sapiens, ChEA3 tissue library, liver

Content: genes co-expressed with the factor in samples of this tissue

Co-expressed genes (300):
TCAP, MTCO1P2, FOXP3, SMCO3, KRT223P, OR2T10, A2ML1, SLITRK6, SLC27A6, OR7C1, CERCAM, ASAP3, CPXM2, BNIPL, L1TD1, OR2T5, CAPS, JPH2, RPL29P19, ANXA8, KRT17P1, CDSN, DSC3, WNT5A, KRT5,
THBS3, KRT6A, FNDC5, NTF4, STXBP6, MFAP5, CDON, BEAN1, IRX2-DT, SLC1A6, POU3F1, PKP1, OVCH2, RP11-438L7.3, C1QL1P1, PRR15, TNS4, IRX2, APBB3, SNAI2, CASQ1, COL17A1, PTGES, UBL3, AC087650.1,
GRHL2, ITGB6, TMTC2, LAMA3, CR392000.1, RP5-944M2.4, RP11-807H22.6, GABRP, EMILIN2, COL5A1, DSG3, NME2P1, SSTR4, UPK3BL1, LRRC43, SLC2A1, RP5-1155K23.4, ANXA8L1, KRT24, CCDC80, CYP26B1, TENT5B, XAGE2, KLHL31, IL31,
AC004870.5, GOLGA6L2, KRT14, CCDC187, C5orf46, IL38, SCEL, EFS, SPACA1, HPS3, TCEAL4, KANK4, GJA5, BMP1, PROM2, XG, SEMA5A, KRT17P2, PORCN, IVL, ERVV-1, RP11-435I3.1, ANKFN1, AHNAK2, CHST2,
OR2T35, CORO6, IRX1, RGL2, LRRTM3, GRAMD4P7, TH, SPINT3, VTCN1, OR7E91P, LYPD3, CACNA2D3, P2RX2, CLEC1A, CTD-2210A23.1, TNNT3, VGLL3, TCEA2, ADAMTS7P3, WFDC6, ZBED2, PRSS30P, DBNDD1, TGM1, CHIAP2,
TBX18, PRELID2P1, KCTD1, ADAMTS6, IGFBP3, GRAMD2A, TEX13A, RP11-339B21.8, TIMP3, SYTL1, NEK3, ENPP1, OPTN, GRAMD2B, DSC1, RGCC, CLEC7A, CTD-2207O23.10, CADPS2, IGSF23, C8orf58, OSR1, RAB28P2, KRTAP2-3, TEAD3,
BOLA3P2, KCTD4, RECK, OR2T11, UCN2, NOD2, ACSF2, ALPK2, FBN1, ZNF395, SLC39A2, NYNRIN, GLCCI1, FAM181B, GPR78, KRT16P5, MICAL3, RP13-444K19.1, PAGE3, TCP10L2, RP11-552J9.1, SH3GLB2, AP000936.5, APOOP4, GJB3,
ZNF436, CMKLR2, MNS1, AC108059.1, TGM4, NOG, OR9G1, TMEM43, ATP2B4, FGF11, OR2AS2P, CD248, ERAS, CCN1, OR7E155P, AC234582.2, CTB-60B18.22, KLK3, TCP11, TNXB, COL7A1, CLIC3, WFDC2, NEU2, TRIM63,
TES, CCDC89, METTL21C, OR10A3, RNF138P2, WNT2, NECTIN4, NDUFB4P11, CDH10, UNC13D, FBLN7, CITED2, FTHL18P, EPGN, STYK1, NSG1, SLC18A3, MOXD1, GLT8D1, KCNMB4, DEFB4A, GREB1L, PTK7, LAMC2, RP11-549A6.1,
CLXN, DEFB4B, ST6GALNAC3, CTC-327F10.1, CGB7, ADPRH, PLSCR5, ATG9B, GOLGA6D, PSG5, PTPN21, HCFC1R1, ODAPH, AP001331.1, GGTLC2, CTD-2218K11.3, OR14I1, CTD-2054N24.1, BHLHE22, MGAM, CTD-2545G14.7, DSG1, ADGRF4, AHDC1, PNMT,
KRT6C, ANXA1, ZNF362, XPC, KCNK12, MXRA5, ALCAM, MSLNL, MFAP2, KCNIP3, WWC3, CAPG, FAM156B, CCDC170, ZNF300P1, MARVELD1, GU182343.1, ASS1P11, RP11-642E20.5, DUXAP2, SAMTOR, RP11-568A7.1, RNF217, ZBTB22, TP53I3,
TDRD9, SPEG, EIF4A2P1, KCTD16, CHEK2, PXN, TCEAL3, MNMIP1, RP11-112N19.1, ZP4, OR2W5, OR2T34, POLR2MP1, TRBV6-9, PLEKHG4B, DNM1P28, OR2T29, SRGAP2, ANKZF1, MXRA8, WDR62, DSC2, PLCD1, SEMA4D, SLC17A4
